PC(22:2(13Z,16Z)/18:4(6Z,9Z,12Z,15Z))
Homo sapiens, Harmonizome dataset HMDB Metabolites of Enzymes

Link: http://www.hmdb.ca/metabolites/HMDB08601
Set type: metabolite
Association: protein-metabolite associations by manual literature curation
Measurement: association by literature curation

Genes (77):
- SGMS2 (sphingomyelin synthase 2)
- ATP11C (ATPase phospholipid transporting 11C (ATP11C blood group))
- LPCAT3 (lysophosphatidylcholine acyltransferase 3)
- PEBP4 (phosphatidylethanolamine binding protein 4)
- PLA2G12A (phospholipase A2 group XIIA)
- BDH1 (3-hydroxybutyrate dehydrogenase 1)
- PITPNA (phosphatidylinositol transfer protein alpha)
- PLD1 (phospholipase D1)
- SCGB1A1 (secretoglobin family 1A member 1)
- PLA2G4B (phospholipase A2 group IVB)
- PLA2G2E (phospholipase A2 group IIE)
- ATP9A (ATPase phospholipid transporting 9A)
- PLD2 (phospholipase D2)
- PTDSS1 (phosphatidylserine synthase 1)
- PLA2G4C (phospholipase A2 group IVC)
- ATP8A2 (ATPase phospholipid transporting 8A2)
- PLA2G1B (phospholipase A2 group IB)
- ATP10D (ATPase phospholipid transporting 10D (putative))
- CHKA (choline kinase alpha)
- PLA2G12B (phospholipase A2 group XIIB)
- CHPT1 (choline phosphotransferase 1)
- PLA2G4D (phospholipase A2 group IVD)
- PLA2G5 (phospholipase A2 group V)
- PCYT1B (phosphate cytidylyltransferase 1B, choline)
- PITPNM3 (PITPNM family member 3)
- ATP11B (ATPase phospholipid transporting 11B (putative))
- PLA2G4A (phospholipase A2 group IVA)
- PEMT (phosphatidylethanolamine N-methyltransferase)
- ATP8B4 (ATPase phospholipid transporting 8B4 (putative))
- PLA2G3 (phospholipase A2 group III)
- PLA2G6 (phospholipase A2 group VI)
- ATP11A (ATPase phospholipid transporting 11A)
- PLA2G2F (phospholipase A2 group IIF)
- MOGAT2 (monoacylglycerol O-acyltransferase 2)
- LPCAT1 (lysophosphatidylcholine acyltransferase 1)
- PLD6 (phospholipase D family member 6)
- PITPNM1 (phosphatidylinositol transfer protein membrane associated 1)
- ABCB4 (ATP binding cassette subfamily B member 4)
- PLA2G2A (phospholipase A2 group IIA)
- PLD3 (phospholipase D family member 3)
- PEBP1 (phosphatidylethanolamine binding protein 1)
- LRAT (lecithin retinol acyltransferase)
- PLD4 (phospholipase D family member 4)
- ATP8B2 (ATPase phospholipid transporting 8B2)
- ATP8B3 (ATPase phospholipid transporting 8B3)
- PLA2G4F (phospholipase A2 group IVF)
- LYPLA1 (lysophospholipase 1)
- ARFGAP1 (ARF GTPase activating protein 1)
- PLA2G2D (phospholipase A2 group IID)
- APOA5 (apolipoprotein A5)
- PCYT1A (phosphate cytidylyltransferase 1A, choline)
- PLA2G15 (phospholipase A2 group XV)
- CEPT1 (choline/ethanolamine phosphotransferase 1)
- PLCD3 (phospholipase C delta 3)
- PITPNB (phosphatidylinositol transfer protein beta)
- PLSCR1 (phospholipid scramblase 1)
- PCTP (phosphatidylcholine transfer protein)
- ATP8B1 (ATPase phospholipid transporting 8B1)
- PLSCR2 (phospholipid scramblase 2)
- ATP8A1 (ATPase phospholipid transporting 8A1)
- ATP10A (ATPase phospholipid transporting 10A (putative))
- ATP10B (ATPase phospholipid transporting 10B (putative))
- CLC (Charcot-Leyden crystal galectin)
- SGMS1 (sphingomyelin synthase 1)
- PLB1 (phospholipase B1)
- PLA2G4E (phospholipase A2 group IVE)
- PLTP (phospholipid transfer protein)
- LCAT (lecithin-cholesterol acyltransferase)
- LPCAT2 (lysophosphatidylcholine acyltransferase 2)
- PLA2G10 (phospholipase A2 group X)
- PITPNM2 (phosphatidylinositol transfer protein membrane associated 2)
- PLSCR5 (phospholipid scramblase family member 5)
- LYPLA2 (lysophospholipase 2)
- PNPLA6 (patatin like domain 6, lysophospholipase)
- PLSCR3 (phospholipid scramblase 3)
- PLA2G2C (phospholipase A2 group IIC)
- PLSCR4 (phospholipid scramblase 4)
